Organism: Drosophila melanogaster
Source: Gene Ontology annotations
Aspect: biological process
Evidence codes: IBA biological aspect of ancestor; ISS sequence or structural similarity; NAS non-traceable author statement

Genes annotated directly (13):
- CG8004 (uncharacterized protein): involved in, IBA
- Tom40 (Translocase of outer membrane 40): involved in, NAS PMID:36517509
- tomboy40 (tomboy40): involved in, NAS PMID:15304338
- mge (maggie): involved in, NAS PMID:15304338; NAS PMID:36517509; ISS
- Tom7 (Translocase of outer membrane 7): involved in, NAS PMID:15304338; NAS PMID:36517509; ISS
- CG32267 (uncharacterized protein): involved in, NAS PMID:15304338; NAS PMID:36517509
- CG9393 (uncharacterized protein): involved in, ISS; IBA
- CG7639 (uncharacterized protein): involved in, IBA
- Tom20 (Translocase of outer membrane 20): involved in, NAS PMID:36517509
- tomboy20 (tomboy20): involved in, NAS PMID:15304338
- CG34200 (uncharacterized protein): involved in, NAS PMID:15304338; NAS PMID:36517509
- Tom70 (Translocase of outer membrane 70): involved in, NAS PMID:15304338; NAS PMID:36517509
- CG5662 (uncharacterized protein): involved in, IBA

Complexes and other annotated entities (2):
- TOM40 mitochondrial outer membrane translocase complex: involved in, NAS PMID:36517509
- TOM40 mitochondrial outer membrane translocase complex, testis-specific variant: involved in, NAS PMID:15304338

Further genes annotated to more specific terms (4):
- CG10920 (uncharacterized protein)
- Mtch (Mitochondrial carrier homolog 1)
- Tim10 (Translocase of inner membrane 10)
- Tim9a (Tim9a)

GO term: protein insertion into mitochondrial outer membrane
The process comprising the insertion of proteins from outside the organelle into the mitochondrial outer membrane, mediated by large outer membrane translocase complexes.
Identifier: GO:0045040
Synonyms: mitochondrial outer membrane protein import; protein import into mitochondrial outer membrane; protein transport into mitochondrial outer membrane
Parent terms: is a outer mitochondrial membrane organization; is a protein insertion into mitochondrial membrane
Child terms with annotated genes: alpha helical protein insertion into mitochondrial outer membrane (3); beta barrel protein insertion into mitochondrial outer membrane (12)
